Organism: Homo sapiens
Source: miEAA, NPInter mature

microRNAs (63):
- hsa-miR-519e-3p
- hsa-miR-20b-3p
- hsa-miR-330-3p
- hsa-miR-384
- hsa-miR-520a-3p
- hsa-miR-302a-3p
- hsa-miR-93-3p
- hsa-miR-302d-3p
- hsa-miR-520e-3p
- hsa-miR-373-3p
- hsa-miR-16-1-3p
- hsa-miR-372-3p
- hsa-miR-106b-3p
- hsa-miR-628-3p
- hsa-miR-4291
- hsa-miR-302b-3p
- hsa-miR-630
- hsa-miR-214-3p
- hsa-miR-103a-2-5p
- hsa-miR-195-3p
- hsa-miR-497-3p
- hsa-miR-370-3p
- hsa-miR-491-3p
- hsa-miR-520b-3p
- hsa-miR-577
- hsa-miR-556-3p
- hsa-miR-29a-3p
- hsa-miR-204-5p
- hsa-miR-302e
- hsa-miR-526b-3p
- hsa-miR-1202
- hsa-miR-767-3p
- hsa-miR-211-5p
- hsa-miR-1914-3p
- hsa-miR-519d-3p
- hsa-miR-367-3p
- hsa-miR-1200
- hsa-miR-302c-3p
- hsa-miR-515-3p
- hsa-miR-3148
- hsa-miR-944
- hsa-miR-520c-3p
- hsa-miR-20a-3p
- hsa-miR-29c-3p
- hsa-miR-3137
- hsa-miR-520d-3p
- hsa-miR-106a-3p
- hsa-miR-922
- hsa-miR-30b-3p
- hsa-miR-4310
- hsa-miR-15b-3p
- hsa-miR-4317
- hsa-miR-107
- hsa-miR-4267
- hsa-miR-335-3p
- hsa-miR-149-3p
- hsa-miR-1976
- hsa-miR-29b-2-5p
- hsa-miR-15a-3p
- hsa-miR-17-3p
- hsa-miR-424-3p
- hsa-miR-3166
- hsa-miR-6838-5p

microRNA set: CDC23
